microRNA set: GO0007202 activation of phospholipase c activity
Species: Homo sapiens
Database: miEAA, miRWalk GO mature

microRNAs (87):
hsa-miR-409-3p, hsa-miR-200b-3p, hsa-miR-935, hsa-miR-484, hsa-miR-193b-3p, hsa-miR-27a-3p, hsa-miR-744-3p, hsa-miR-203a-3p, hsa-miR-320a-3p, hsa-miR-205-5p, hsa-miR-505-3p, hsa-miR-17-5p, hsa-miR-615-3p, hsa-miR-1256, hsa-let-7a-5p, hsa-miR-221-3p, hsa-miR-7-5p, hsa-miR-98-5p, hsa-miR-324-3p, hsa-miR-103a-3p, hsa-miR-16-5p, hsa-miR-142-3p, hsa-miR-301b-3p, hsa-miR-1301-3p, hsa-miR-365a-3p,
hsa-miR-34a-5p, hsa-miR-22-3p, hsa-miR-122-5p, hsa-miR-133a-3p, hsa-miR-27b-3p, hsa-miR-222-3p, hsa-miR-25-3p, hsa-let-7b-5p, hsa-miR-24-2-5p, hsa-miR-424-5p, hsa-miR-99a-5p, hsa-miR-877-5p, hsa-miR-19b-3p, hsa-miR-342-3p, hsa-miR-215-5p, hsa-let-7d-5p, hsa-miR-21-5p, hsa-miR-146a-5p, hsa-miR-877-3p, hsa-miR-128-3p, hsa-miR-96-5p, hsa-miR-92a-3p, hsa-miR-30c-5p, hsa-miR-590-3p, hsa-miR-186-5p,
hsa-miR-20a-5p, hsa-miR-17-3p, hsa-miR-197-3p, hsa-miR-93-5p, hsa-miR-769-3p, hsa-miR-31-5p, hsa-miR-32-5p, hsa-miR-542-5p, hsa-miR-204-5p, hsa-miR-375-3p, hsa-miR-1914-3p, hsa-miR-133b, hsa-miR-423-3p, hsa-miR-744-5p, hsa-miR-1-3p, hsa-miR-26b-5p, hsa-miR-200c-3p, hsa-miR-34b-5p, hsa-miR-1226-3p, hsa-miR-324-5p, hsa-miR-331-3p, hsa-miR-192-5p, hsa-miR-10a-5p, hsa-miR-23b-3p, hsa-miR-224-5p,
hsa-miR-182-5p, hsa-miR-340-5p, hsa-miR-30a-5p, hsa-miR-1260b, hsa-miR-124-3p, hsa-miR-18a-3p, hsa-miR-1296-5p, hsa-miR-196b-5p, hsa-miR-92b-3p, hsa-miR-335-5p, hsa-miR-33b-5p, hsa-miR-155-5p
